# Purine Ribonucleotide Biosynthetic Process (GO:0009152)

Organism: Homo sapiens
Source: Enrichr library GO Biological Process 2026
Set type: genes annotated to a Gene Ontology biological process
Resource: http://www.geneontology.org/

Genes (49):
- ADCY1 (adenylate cyclase 1)
- ADCY10 (adenylate cyclase 10)
- ADCY2 (adenylate cyclase 2)
- ADCY3 (adenylate cyclase 3)
- ADCY4 (adenylate cyclase 4)
- ADCY5 (adenylate cyclase 5)
- ADCY6 (adenylate cyclase 6)
- ADCY7 (adenylate cyclase 7)
- ADCY8 (adenylate cyclase 8)
- ADCY9 (adenylate cyclase 9)
- ADSL (adenylosuccinate lyase)
- ADSS1 (adenylosuccinate synthase 1)
- ADSS2 (adenylosuccinate synthase 2)
- AK2 (adenylate kinase 2)
- AK5 (adenylate kinase 5)
- ALDOA (aldolase, fructose-bisphosphate A)
- AMPD1 (adenosine monophosphate deaminase 1)
- AMPD2 (adenosine monophosphate deaminase 2)
- AMPD3 (adenosine monophosphate deaminase 3)
- ATIC (5-aminoimidazole-4-carboxamide ribonucleotide formyltransferase/IMP cyclohydrolase)
- ATP5F1A (ATP synthase F1 subunit alpha)
- ATP5F1B (ATP synthase F1 subunit beta)
- ATP5F1C (ATP synthase F1 subunit gamma)
- ATP5PO (ATP synthase peripheral stalk subunit OSCP)
- COX11 (cytochrome c oxidase copper chaperone COX11)
- GART (phosphoribosylglycinamide formyltransferase, phosphoribosylglycinamide synthetase, phosphoribosylaminoimidazole synthetase)
- GMPS (guanosine monophosphate synthase)
- GUCY1A1 (guanylate cyclase 1 soluble subunit alpha 1)
- GUCY1B1 (guanylate cyclase 1 soluble subunit beta 1)
- GUCY2C (guanylate cyclase 2C)
- GUCY2D (guanylate cyclase 2D, retinal)
- GUCY2F (guanylate cyclase 2F, retinal)
- IMPDH1 (inosine monophosphate dehydrogenase 1)
- IMPDH2 (inosine monophosphate dehydrogenase 2)
- NME1 (NME/NM23 nucleoside diphosphate kinase 1)
- NME2 (NME/NM23 nucleoside diphosphate kinase 2)
- NPPA (natriuretic peptide A)
- NPPB (natriuretic peptide B)
- NPPC (natriuretic peptide C)
- NPR1 (natriuretic peptide receptor 1)
- NPR2 (natriuretic peptide receptor 2)
- NUDT2 (nudix hydrolase 2)
- PAICS (phosphoribosylaminoimidazole carboxylase and phosphoribosylaminoimidazolesuccinocarboxamide synthase)
- PAPSS1 (3'-phosphoadenosine 5'-phosphosulfate synthase 1)
- PAPSS2 (3'-phosphoadenosine 5'-phosphosulfate synthase 2)
- PFAS (phosphoribosylformylglycinamidine synthase)
- PRKAG2 (protein kinase AMP-activated non-catalytic subunit gamma 2)
- SLC25A13 (solute carrier family 25 member 13)
- TGFB1 (transforming growth factor beta 1)
